Relations of Homo sapiens CSNK1G1 in MSigDB transcription factor motif sets, through Pathway Commons

CSNK1G1 has its expression controlled by FOXO4; NR3C1; POU2F1.